GO0010804 negative regulation of tumor necrosis factor mediated signaling pathway
Homo sapiens, miEAA, miRWalk GO mature

microRNAs (6):
- hsa-miR-1-3p
- hsa-miR-124-3p
- hsa-miR-133a-3p
- hsa-miR-26b-5p
- hsa-miR-513a-3p
- hsa-miR-92a-3p
